Compound: PD129497
Species: Homo sapiens
Database: Probes & Drugs

Targets (5):
- HTR3A (5-hydroxytryptamine receptor 3A): biochemical pActivity 8.51
- HTR3B (5-hydroxytryptamine receptor 3B): biochemical pActivity 8.51
- HTR3C (5-hydroxytryptamine receptor 3C): biochemical pActivity 8.51
- HTR3D (5-hydroxytryptamine receptor 3D): biochemical pActivity 8.51
- HTR3E (5-hydroxytryptamine receptor 3E): biochemical pActivity 8.51
